# regulation of calcium ion transport

Organism: Homo sapiens
Source: Harmonizome dataset GO Biological Process Annotations 2015
Set type: biological process

Any process that modulates the frequency, rate or extent of the directed movement of calcium ions into, out of or within a cell, or between cells, by means of some agent such as a transporter or pore. (Gene Ontology, GO_0051924)

Genes (177):
PKD2, PDE4D, BAK1, BEST1, CCL5, CAMK2G, ADRB1, HCRT, CRACR2B, CCL3, SRI, CTNNB1, CXCL9, FFAR1, NOS1AP, CACNB2, ATP1B1, CATSPER1, CD19, STC1, AQP2, FCRL5, STIM1, CACNA2D2, CXCL10,
DRD4, GNAO1, CACNA2D1, LACRT, GRM6, JSRP1, ORAI1, CORO1A, P2RX2, RCVRN, DMD, PLA2G6, NOS1, GNB5, LYN, AGT, TRDN, PACSIN3, BDKRB1, TRPC6, DIAPH1, CCL2, GSTO1, GCG, ANK2,
P2RX3, GSTM2, NPPA, BAX, CEMIP, CXCL12, P2RY12, CASK, ADCYAP1R1, CACNB3, CACNA2D4, PLCG1, DHRS7C, CASQ2, LILRB1, CACNB4, F2RL3, AKAP6, PLN, CCR1, PTPN6, FKBP1A, NOS3, HRC, CAV1,
DRD1, HOMER3, P2RX7, CACNA1B, STIM2, TSPO, WNK3, P2RX5, TRPC1, TRIM27, PRKACA, CAV3, BCL2, CASQ1, EPO, S100A1, CRHR1, PDGFRB, OGA, LPAR3, NPSR1, CABP1, PDGFB, PDE4B, INPP5K,
HOMER2, MCHR1, SLC30A1, PLA2G1B, LGALS3, RYR2, PML, F2R, HTT, MYO5A, ICAM1, CACNA1C, GRIN3B, CAMK2B, SLC8A1, GJA1, CAPN3, CACNA1D, EGF, XCL1, SLN, P2RX4, TRPC3, SLC9A1, P2RX1,
CACNB1, JPH3, SEMG1, MS4A2, FKBP1B, AHNAK, PDPK1, PLCG2, CXCL11, TGFB1, CRACR2A, ATG5, TRPV2, F2, JPH2, EDNRA, NGF, IL13, DRD2, GPER1, NKX2-5, MYLK, CRH, ATP2B2, HAP1,
CACNA2D3, JPH1, SPINK1, PTGS2, CAMK2D, ARRB2, UBASH3B, SNCA, CLIC2, THY1, OPRD1, ATP1A2, HOMER1, ZP3, CAMK2A, JPH4, CYBA, UCN, PTK2B, SARAF, WFS1, STC2, TLR9, ABL1, GNAI2,
ADRA2A, TRPV3

Link: http://amigo.geneontology.org/amigo/term/GO:0051924
